# KTN1

Organism: Homo sapiens
Source: miEAA, NPInter mature

microRNAs (137):
- hsa-miR-135a-5p
- hsa-miR-34a-3p
- hsa-miR-1237-3p
- hsa-miR-576-3p
- hsa-miR-526b-3p
- hsa-miR-520g-3p
- hsa-miR-641
- hsa-miR-601
- hsa-miR-523-3p
- hsa-miR-18b-3p
- hsa-miR-577
- hsa-miR-519c-3p
- hsa-miR-618
- hsa-miR-4259
- hsa-miR-302b-3p
- hsa-miR-571
- hsa-miR-3154
- hsa-miR-548w
- hsa-miR-613
- hsa-miR-1205
- hsa-miR-1306-3p
- hsa-miR-624-3p
- hsa-miR-936
- hsa-miR-944
- hsa-miR-4328
- hsa-miR-4256
- hsa-miR-519a-3p
- hsa-miR-548g-3p
- hsa-miR-493-3p
- hsa-miR-551b-3p
- hsa-miR-4302
- hsa-miR-516b-3p
- hsa-miR-520c-3p
- hsa-miR-1248
- hsa-miR-548b-3p
- hsa-miR-199a-3p
- hsa-miR-126-3p
- hsa-miR-30e-3p
- hsa-miR-4255
- hsa-miR-548a-3p
- hsa-miR-548a-5p
- hsa-miR-548d-3p
- hsa-miR-548u
- hsa-miR-3119
- hsa-miR-559
- hsa-miR-132-3p
- hsa-miR-1182
- hsa-miR-562
- hsa-miR-548j-5p
- hsa-miR-335-3p
- hsa-miR-1324
- hsa-miR-548o-3p
- hsa-miR-758-3p
- hsa-miR-1244
- hsa-miR-520h
- hsa-miR-548i
- hsa-miR-582-3p
- hsa-miR-518d-3p
- hsa-miR-3128
- hsa-miR-2116-3p
- hsa-miR-519b-3p
- hsa-miR-340-3p
- hsa-miR-548h-5p
- hsa-miR-206
- hsa-miR-522-3p
- hsa-miR-1323
- hsa-miR-124-3p
- hsa-miR-518e-3p
- hsa-miR-199b-3p
- hsa-miR-498-5p
- hsa-miR-9-3p
- hsa-miR-888-3p
- hsa-miR-1255b-5p
- hsa-miR-1-3p
- hsa-miR-30d-3p
- hsa-miR-130b-3p
- hsa-miR-488-3p
- hsa-miR-103a-2-5p
- hsa-miR-4272
- hsa-miR-541-3p
- hsa-miR-146a-3p
- hsa-miR-371a-3p
- hsa-miR-187-3p
- hsa-miR-205-3p
- hsa-miR-1283
- hsa-miR-374b-3p
- hsa-miR-548v
- hsa-miR-548c-3p
- hsa-miR-518f-3p
- hsa-miR-3202
- hsa-miR-379-3p
- hsa-miR-411-3p
- hsa-miR-499a-3p
- hsa-miR-524-3p
- hsa-miR-425-3p
- hsa-miR-302d-3p
- hsa-miR-3129-5p
- hsa-miR-374a-3p
- hsa-miR-548l
- hsa-miR-548n
- hsa-miR-3163
- hsa-miR-4276
- hsa-miR-30a-3p
- hsa-miR-548k
- hsa-miR-33a-3p
- hsa-miR-656-3p
- hsa-miR-4307
- hsa-miR-3159
- hsa-miR-3179
- hsa-miR-451a
- hsa-miR-548f-3p
- hsa-miR-26b-3p
- hsa-miR-139-3p
- hsa-miR-526a-5p
- hsa-miR-2052
- hsa-miR-548m
- hsa-miR-607
- hsa-miR-934
- hsa-miR-135b-3p
- hsa-miR-380-3p
- hsa-miR-642a-5p
- hsa-miR-3140-3p
- hsa-miR-548x-3p
- hsa-miR-1255a
- hsa-miR-553
- hsa-miR-18a-3p
- hsa-miR-219a-1-3p
- hsa-miR-548e-3p
- hsa-miR-141-3p
- hsa-miR-122-3p
- hsa-miR-759
- hsa-miR-873-5p
- hsa-miR-16-1-3p
- hsa-miR-222-3p
- hsa-miR-212-3p
- hsa-miR-520d-3p
- hsa-miR-144-3p
